GO term: mitochondrial small ribosomal subunit assembly
Species: Homo sapiens
Database: Gene Ontology annotations
Description: The aggregation, arrangement and bonding together of a set of components to form a mitochondrial small ribosomal subunit.
Identifier: GO:0180026
Parent terms: is a ribosomal small subunit assembly; part of mitochondrial ribosome assembly
Aspect: biological process
Evidence codes: IBA biological aspect of ancestor; IDA direct assay; IMP mutant phenotype

Genes annotated directly (8):
- MCAT (malonyl-CoA-acyl carrier protein transacylase): involved in, IDA PMID:36482135
- METTL17 (methyltransferase like 17): involved in, IDA PMID:36482135; IDA PMID:38199006
- TFB1M (transcription factor B1, mitochondrial): involved in, IDA PMID:35676484
- METTL15 (methyltransferase 15, mitochondrial 12S rRNA N4-cytidine): involved in, IDA PMID:35676484
- NOA1 (nitric oxide associated 1): involved in, IDA PMID:36482135; IBA
- RCC1L (RCC1 like): involved in, IMP PMID:32735630
- RBFA (ribosome binding factor A): involved in, IDA PMID:35676484
- ERAL1 (Era like 12S mitochondrial rRNA chaperone 1): involved in, IDA PMID:36482135

Complexes and other annotated entities (1):
- METTL15-RBFA mitochondrial metabolism regulatory complex: involved in, IDA PMID:35676484
